Organism: Macaca mulatta
Source: Gene Ontology annotations
Aspect: biological process
Evidence codes: IBA biological aspect of ancestor; IEA electronic annotation

Genes annotated directly (4):
- ADSS1 (adenylosuccinate synthase 1): involved in, IBA
- NT5C2 (5'-nucleotidase, cytosolic II): involved in, IBA; IEA
- HPRT1 (hypoxanthine phosphoribosyltransferase 1): involved in, IEA
- ADSS2 (adenylosuccinate synthase 2): involved in, IBA

Further genes annotated to more specific terms (14):
- PAICS (phosphoribosylaminoimidazole carboxylase and phosphoribosylaminoimidazolesuccinocarboxamide synthase)
- AMPD3 (adenosine monophosphate deaminase 3)
- GART (phosphoribosylglycinamide formyltransferase, phosphoribosylglycinamide synthetase, phosphoribosylaminoimidazole synthetase)
- AMPD1 (adenosine monophosphate deaminase 1)
- NT5C1A (5'-nucleotidase, cytosolic IA)
- ADSL (adenylosuccinate lyase)
- PPAT (phosphoribosyl pyrophosphate amidotransferase)
- A0A5F7ZRZ3
- ATIC (5-aminoimidazole-4-carboxamide ribonucleotide formyltransferase/IMP cyclohydrolase)
- NT5C (5', 3'-nucleotidase, cytosolic)
- AMPD2 (adenosine monophosphate deaminase 2)
- XDH (xanthine dehydrogenase)
- PFAS (phosphoribosylformylglycinamidine synthase)
- PRTFDC1 (phosphoribosyl transferase domain containing 1)

GO term: IMP metabolic process
The chemical reactions and pathways involving IMP, inosine monophosphate.
Identifier: GO:0046040
Synonyms: IMP metabolism
Parent terms: is a purine ribonucleotide metabolic process; is a purine ribonucleoside monophosphate metabolic process
Child terms with annotated genes: IMP biosynthetic process (12); IMP catabolic process (4)
